# PD083364

Organism: Homo sapiens
Source: Probes & Drugs

Targets (5):
- CCND1 (cyclin D1): biochemical pActivity 7.52
- CDK1 (cyclin dependent kinase 1): biochemical pActivity 4.79
- CDK4 (cyclin dependent kinase 4): biochemical pActivity 7.52
- CDK2 (cyclin dependent kinase 2): biochemical pActivity 5.58
- CCNB1 (cyclin B1): biochemical pActivity 4.79
